Gene set: Mero-41
Species: Homo sapiens
Database: Enrichr library DepMap CRISPR GeneDependency CellLines 2023
Set type: genes whose CRISPR knockout reduces the fitness of a cancer cell line
Resource: https://depmap.org/

Genes (220):
HK2, PGBDF, SPAG5, B3GAT3, ARF1, NFE2L2, OR4D9, WDR38, IFITM2, TSLIG3B, ADRM1, NUDT16L1, ANKRD11, ADAT3, ZFP69, FBLIM1, ARPC2, THOC6, MRPS18B, C17orf58, CLK2, FGFR1, DDA1, FAAH, FAM110D,
MZF1, CDK10, WDR48, RNF181, DPM3, ARL10, FAF1, PDCD5, MRPS2, PTTG1, PIGS, NUDCD2, CDK6, PRDM10, MDM2, EXT1, CARM1, BAP1, EIF5AL1, GOLGA8M, RAB1A, HCN2, ALDOC, VCL, SAMD14,
GGNBP2, MRM2, SETD5, CRYGD, THAP5, KCNJ9, TRAPPC13, ATP23, PTBP1, DVL3, RRAGC, IDH3A, RNF25, XYLT2, SLC25A5, ALG8, HNRNPA1L2, FERMT2, UBE2H, CENPF, ARHGEF7, RCC1L, DPPA5, MYLK2, TNS3,
GET4, MXRA7, UBE2G2, CTDNEP1, PI4KB, UBA5, EFR3A, H2AC7, ZC3H3, SEPHS2, RHOA, AHCYL1, GMNN, RHPN1, DHX30, PUM1, MRPL12, METTL17, RTN3, ATP5MG, SCRT1, SLC4A5, MATN1, POLR1G, PRRC2A,
GJA3, LMNA, TEX44, TEPSIN, RPP25L, PDCL, TOR2A, MYCBPAP, EME1, NDUFA13, VPS4A, TMSB10, TAF1D, GET1, INS, UFM1, SCG5, TBC1D28, KIF14, PDK2, BCAR1, GPI, ARID1A, KRTCAP2, TMEM39B,
SPTSSA, ARHGEF5, HEATR5B, UNC119, MRPL19, TNNT2, CA5A, MRPL58, SAMD4B, TMEM161A, C3orf38, PPP1CC, YJEFN3, CCNB1IP1, LGALS9, ARID2, PEF1, ELF2, ENO1, AKIRIN1, PDZK1IP1, SPATA31A7, LRRC37A3, HEATR3, BPNT1,
HCFC1R1, PAQR4, MREG, DPM1, SEPSECS, KRTAP5-1, DDX1, MRPL15, TFAP4, MRPS25, DPPA2, EPN3, LIN7C, RSAD1, GOLGA8R, ITGAV, AQP7, MSL1, HSF1, PSTK, RHBDF1, BICDL2, DAGLB, UBIAD1, TRIM28,
POC1A, WWTR1, ZNF593, NDUFB4, ODR4, NCKAP1, RTRAF, RDM1, FAAP100, TLCD1, CIT, PTK2, C1D, MBTD1, STARD7, PTCD1, SLC33A1, NR2C2AP, HAPSTR1, CAMLG, SPCS1, PROCA1, GFM1, PRADC1, HMGN1,
LENG8, NBL1, HAPLN2, WDR26, CEP131, CHRNG, UFL1, SLC25A10, NFE2L3, SETDB1, POM121, INHBE, ITGB5, TEKT2, CIAO2A, CHMP1A, NME2, HOXD11, HERC4, DNAJB6
